Organism: Caenorhabditis elegans
Source: WormEnrichr library Anatomy GeneRIF Predicted zscore
Set type: genes predicted for the term from their co-expression with genes already linked to it

Genes (200):
abch-1, act-4, arl-3, atf-8, B0205.4, B0365.9, B0393.5, B0507.1, bbs-2, bre-1, bus-12, bus-17, bus-18, C01H6.8, C03A3.1, C04E6.12, C05C8.7, C05D12.1, C06C3.4, C06E2.1, C06E7.88, C18E9.5, C24B5.4, C26B9.3, C26C6.9,
C29A12.6, C29F5.1, C35A5.11, C44H9.7, C49F5.13, C50B8.4, C50B8.5, C52G5.2, cav-2, ceh-22, cest-16, cest-5.2, clhm-1, col-76, cpn-3, ctg-1, cutl-10, cutl-13, cutl-24, cutl-28, cutl-3, cutl-9, D2092.4, dbd-6, dhs-21,
dhs-5, dma-1, dsl-6, dylt-2, eyg-1, F01G10.6, F11E6.4, F11E6.9, F13E9.11, F14B8.5, F14B8.6, F17B5.6, F20G2.3, F21H7.3, F25D1.3, F26E4.3, F28G4.2, F31E3.12, F33H2.8, F37C4.4, F42C5.9, F46G10.1, F46G11.6, F48F7.3, F49E12.10,
F52B10.3, F54E2.2, F54F11.1, F56B3.2, F56D2.3, F58H1.2, F59B2.9, fbxa-137, fkb-4, gly-6, gtnt-14, gtnt-2, gtnt-44, hhat-1, hlh-13, hsp-25, hum-4, ifa-3, inx-12, inx-15, inx-17, K01A2.5, K02E10.4, K02E10.6, K04A8.1,
K07C11.10, K08B12.1, K08E7.8, K10D3.4, K11H12.11, lgc-20, lgc-27, lntl-1, lpr-1, lpr-3, lpr-4, lpr-5, lpr-6, lron-8, M03F4.6, mam-5, mig-17, mig-18, mks-3, mksr-1, mksr-2, mnr-1, nep-16, nhr-270, nhr-62,
nhr-8, nhx-1, nid-1, nmgp-1, nphp-1, nrfl-1, nspg-4, nspg-5, nspg-9, nstp-3, pfut-1, pmp-2, prmn-1, R01H10.4, R05D3.9, R07E5.17, R09H10.3, rga-2, rml-3, samt-1, scav-6, sdpn-1, sfrp-1, sgca-1, sgcb-1,
sgn-1, shc-3, spp-13, spp-7, srf-2, srf-5, srlf-27, stn-2, subs-4, swip-10, T01D1.8, T04F3.4, T05A7.11, T05C3.6, T09F5.1, T13C5.3, T19B10.2, T19B10.5, T25B9.1, tctn-1, tmem-231, ttr-59, twf-2, unc-115, unc-3,
unc-42, ven-1, W01C9.1, W02B12.1, W03G11.3, W04E12.9, Y102A11A.5, Y106G6H.1, Y110A2AL.4, Y116A8C.3, Y23H5B.8, Y40A1A.3, Y41D4B.17, Y41D4B.6, Y54F10AM.6, Y54G2A.76, Y71F9B.9, Y81G3A.4, ZC374.2, ZC449.2, ZK1225.1, ZK154.4, ZK813.5, ZK813.6, zmp-5

Gene list: pharyngeal lumen
